Cell type: Notochord cell, Embryo
Species: Mus musculus
Database: CellMarker 2.0
Papers: The single-cell transcriptional landscape of mammalian organogenesis. Nature 2019 (PMID 30787437) | Single-cell profiling of transcriptome and histone modifications with EpiDamID. Molecular cell 2022 (PMID 35366395)
Tissue: Embryo
Condition: normal

Marker genes (4):
- Col9a2 (collagen, type IX, alpha 2): experiment (PMID 35366395)
- Ntn1 (netrin 1): experiment (PMID 30787437)
- Shh (sonic hedgehog signaling molecule): experiment (PMID 30787437)
- Slit1 (slit guidance ligand 1): experiment (PMID 30787437)
